# anandamide 14,15 epoxidase activity

Organism: Homo sapiens
Source: Gene Ontology annotations
Aspect: molecular function
Evidence codes: EXP inferred from experiment; IDA direct assay; IEA electronic annotation

Catalysis of the reaction: N-(5Z,8Z,11Z,14Z-eicosatetraenoyl)-ethanolamine + O2 + reduced [NADPH--hemoprotein reductase] = H+ + H2O + N-(14,15-epoxy-5Z,8Z,11Z-eicosatrienoyl)-ethanolamine + oxidized [NADPH--hemoprotein reductase].

Genes annotated directly (4):
- CYP2B6 (cytochrome P450 family 2 subfamily B member 6): enables, IDA PMID:21289075; IEA
- CYP2D6 (cytochrome P450 family 2 subfamily D member 6 (gene/pseudogene)): enables, EXP PMID:18698000; IDA PMID:21289075; IEA
- CYP3A4 (cytochrome P450 family 3 subfamily A member 4): enables, EXP PMID:20702771; IEA
- CYP4X1 (cytochrome P450 family 4 subfamily X member 1): enables, IDA PMID:18549450; IEA

Identifier: GO:0062189
Parent terms: is a anandamide epoxidase activity
